# PPARA (peroxisome proliferator activated receptor alpha)

Organism: Homo sapiens
Source: ChEA3 tissue library, circulatory
Content: genes co-expressed with the factor in samples of this tissue

Co-expressed genes (300):
LMOD3, HSPA4, CD47, BTBD9, ZNF26, PDE11A, DPPA4, HEPACAM, RP11-667K14.8, ZC3H8, RP4-569D19.5, HNRNPA1P54, USP8, YIPF4, PLCE1, CACNA1D, FAM169BP, SPG7, TPH1, CLIP1, SRSF6, MTATP6P20, DNASE1, MUC3A, ZNF397,
FBXL18, SLC25A37, HHLA1, RP11-44M6.3, AC079753.4, PCDH15, CEBPZOS, IGFN1, RP11-483E23.2, RNF168, PDHA1P1, AC008810.1, AL135745.1, PARD6B, IGKV1-6, PDZD8, IGLV1-40, KCNA2, CTD-2165H16.3, PCSK5, ZAN, MTND4P14, NEFMP1, NEGR1, RP11-420A21.1,
LRRK1, IGHV3-7, RRP15, FAABTP, MGAT4EP, ARL10, STRIP2, IGKV1-16, IGHD3-9, ADAM3B, MSX1, IGHV3-11, GSG1L, NDUFV3, AC009299.4, IGLV1-47, STAG2, KIN, CROCC2, IGLC1, Z95114.7, POTEH, DLGAP3, DOCK7, RP11-673D15.7,
SHANK1, MUC5AC, MTCO2P8, MUC4, RPSAP48, TRDV2, ARGFXP2, NAIP, RAD54L2, RP11-191A15.4, IGHA1, RP11-235D19.2, IGHV4-61, CNOT6L, IGLV7-46, CTD-2007N20.1, IGLV10-54, CABP1, RP11-561N12.8, LRAT, SALL1P1, PARP15, CR1, CH17-224D4.2, GMFB,
ADGRE2, RP11-813B8.1, RP11-797H7.6, RIPOR2, HSPE1P13, IGLV3-19, SPDYE2, FER1L5, NKX2-8, TRBV2, AC009965.1, CABP2, CTD-3093B17.2, AC109486.1, RP11-386B1.1, POLR2J3, NDUFS5P1, RP3-425C14.7, ADAM6, B3GALT5, IGHV3-20, AC073333.1, UBE2W, AC006022.4, CACNA1F,
ZC3H11D, FAM166AP9, RPL32P35, MC2R, STUM, OR56A7P, SLC22A6, RP11-128B16.5, PFN1P2, RP11-536P16.3, ENPP7P13, ANKRD66, DPPA3, INTS6, AC079807.3, EIF5P2, UBL5P1, TAAR4P, RP11-216M21.1, GAPDHP53, GOLGA6L16P, RP11-347H15.6, MTCO1P43, RP3-406C18.1, TRAV28,
IGHV4-55, OR5D3, OR7E156P, TRMT112P4, RASA4CP, AC008984.5, RP11-795A2.3, ONECUT1, WASF5P, KRTAP10-13P, MTND4P1, SPDYE16, RP11-474L11.5, RP11-646J21.7, AP006288.1, GU182351.6, RP5-892G5.2, RP11-1394O16.1, AC000111.5, RP11-812E19.9, SLC5A4P1, HIGD1C, ANKEF1, NWD1, FABP5P14,
RP11-160K17.1, RP11-407N17.2, RP11-497H16.7, RP11-74D7.1, SNRPGP11, RP11-308D16.2, KRTAP10-9, IFNK, OPRM1, OR51A1P, FAM197Y1P, IGLV3-24, MRPL57P1, PHKG1P4, ELOCP11, ELOCP16, MTCYBP14, SLC35E3, CCDC200, CETN1, C4orf36, IGHV3-47, RNF24, SLC22A8, MTCO1P9,
IGLV4-60, PIGFP2, RP4-533D7.3, RP4-725K1.1, IGLV2-8, TTC7B, SPDYE10, SCGB3A2, TMEM167AP1, RP11-756D7.1, SLC13A5, PSG2, C2CD3, IGHV2-5, C1QTNF9, AC092580.2, MTND2P14, TSPY2, CES3, MZB1, GOLGA6L22, GDPGP1, CTD-2206N4.4, DLEU1, IGKV2-24,
USP49, RP3-340H11.2, NECTIN4-AS1, LRRC74A, IGHV3-33, OR2A15P, RFPL4AP3, ATXN3, S100Z, RP4-808O4.2, REG1CP, RP11-316E14.2, FTO, IGHA2, RP1-223H12.5, AE000660.4, SLITRK2, IGLV2-14, L2HGDH, HNRNPDP2, ZNF440, AC069513.1, RP11-131K17.1, SPDYE5, ZNF774,
NDUFA5P10, GABRP, DNAJB8, MTND5P31, RP11-252C24.2, SHISA9, OPRPN, KATNBL1P2, WFDC1, SLC38A11, BMP8B, AP3B2, FAM184B, MTCYBP13, AL023806.1, IGHV4-4, LRRTM2, GU182351.10, NPAP1P6, OR11L1, IGLL5, HCFC2P1, RP11-272L13.4, HNRNPA1P29, RP11-707M1.9,
AC011155.1, IL12RB2, CTD-3020H12.3, PRR20FP, RP11-1292F20.1, RP11-165D20.1, RP11-19P22.3, RP11-296L20.1, RP11-441G8.1, RP11-529I21.2, TSPY14P, TSPY25P, KIAA2012, RP11-698E18.1, RP11-96J19.4, PCDHA4, SLCO2B1, APOL4, PHB1P17, IGHGP, TPRX2, RP4-682E18.1, FOXP1, FGD2, TTC34
